# Smad4

Organism: Mus musculus (genes given as human orthologs)
Source: Harmonizome dataset JASPAR Predicted Mouse Transcription Factor Targets 2025
Set type: transcription factor
Association: target gene-transcription factor associations predicted using known transcription factor binding site motifs
Measurement: association by computational motif search

SMAD family member 4. This gene encodes a member of the Smad family of signal transduction proteins. Smad proteins are phosphorylated and activated by transmembrane serine-threonine receptor kinases in response to TGF-beta signaling. The product of this gene forms homomeric complexes and heteromeric complexes with other activated Smad proteins, which then accumulate in the nucleus and regulate the transcription of target genes. This protein binds to DNA and recognizes an 8-bp palindromic sequence (GTCTAGAC) called the Smad-binding element (SBE). The Smad proteins are subject to complex regulation by post-translational modifications. Mutations or deletions in this gene have been shown to result in pancreatic cancer, juvenile polyposis syndrome, and hereditary hemorrhagic telangiectasia syndrome. [provided by RefSeq, Oct 2009] (NCBI Entrez Gene Database, 4089)

Genes (996):
SYCP3, PRAMEF7, SPIN2B, ZNF34, KRTAP4-5, VN1R5, ALYREF, KRTAP4-3, H2AL3, KRTAP10-11, KLK1, IFNA7, PRL, CWC22, FBXW12, OR8K3, OR2AG2, RDH16, MRGPRX1, LILRB5, TAS2R14, SIRPB1, GZMB, SPATA31F1, OR5P2,
OAS1, TCL1B, POTEA, CD209, KRTAP4-1, MSANTD5, SPOP, PRSS2, H2AC4, LOC107987479, H2BC13, MAGEA10, CYP2A7, ALPP, CD55, PLCB3, TRIM43B, ANG, OR5B3, ZNF429, IL11RA, CYP3A5, TRIM6-TRIM34, SLC22A9, OR2T5,
H4C15, CD200R1, OR4K15, TRMU, RASGRP2, SEC14L2, PHF11, APOL3, TACR1, OR14C36, OR4A16, PLTP, SH3TC2, CADPS2, NLRP4, SLC6A12, CYP4F8, MAPK8IP2, SAMD10, CSTA, IFT70B, KLRC1, AKR1B10, ELAVL2, EIF1AY,
CLEC4C, CHADL, CRMP1, SULT2A1, PPP1R14D, SCD, NPRL3, FAM236B, AGTR1, RPL29, RBFOX3, OR4X2, ZNF845, CLDN34, OR4C15, SMARCAL1, MVB12A, OR5V1, S100A9, SFR1, SUGP2, TMEM144, CYP2W1, CYP4F3, PLA2G2C,
RCL1, ZNF667, KRTAP5-2, CCDC106, SERPINB6, ZNF865, DUS2, SLC37A4, NKAIN3, P2RX7, POU2F3, FAM9B, HOOK2, NLRX1, EDA2R, SERPINB1, OPRL1, DPEP2, DCAF12L2, CYBRD1, SERPINA3, RNASEH1, CDHR5, PTGER4, RRP1B,
ZNF346, NOLC1, SYNGAP1, BTBD2, POLR1B, SSX4B, CHP2, HAMP, AFF2, BAG3, PSMB9, SIRT6, BRICD5, HBE1, CISD3, DVL2, WNT5A, OR5H15, GDF3, SELENBP1, MIURF, ELMO3, ZNF598, ICAM4, SYNGR2,
SULT1A4, TNFRSF13C, KCNMB3, PTGIR, CES2, ITPKC, NPFF, IL36RN, CEP85, LONP2, STBD1, FHAD1, SHISA7, SLC2A4, TXK, IGFBP2, SPCS3, SOX10, PHYHD1, GLIPR1L1, MEFV, LPIN1, DSG1, AGA-DT, TMEM178A,
POLR1D, ALDH6A1, LY6S, ENO2, HDAC6, OR8D1, ERLN, RINT1, ENTPD3, SPSB2, TLCD5, ZNF780A, ATP13A2, SLC10A7, SUPT7L, POC1B, FRMD4A, LMNTD2, ANXA3, GPRIN1, INSRR, GAS6, MGAT5, SLC25A15, XRCC1,
CFAP54, CALML3, NOD1, TEX19, SLC25A16, ANXA8L1, AKT2, HSPA1B, MIB2, ZNF384, PRPF38A, NKX2-5, TTC19, ZSWIM7, FBXO25, FAH, S100A5, SATL1, GAS7, BOK, SLFN11, PRSS33, TRIP6, SLC27A3, DNASE1L2,
TAF7, TUBGCP3, SDHAF1, RAPGEF1, SRP54, MAGOHB, SH3D19, DDX17, KLC3, PRAP1, SOAT1, STAB1, CNIH4, TRMT2B, DENND1C, KLK14, ZSCAN18, PRIM1, SLC37A2, CHRNB4, SFTPA2, MARCHF6, VRK1, TMEM9, H1-8,
SLC25A5, SERPINE3, SH2D3C, TMEM276, BCL11B, RAB34, SRSF3, NPPA, DOK4, SOCS4, COL5A1, MYO15B, FATE1, KCTD11, KHDC1L, ELL2, TOMM22, KCTD14, CORO2A, B3GNT9, RORA, CPT1B, DOK1, NAT8, DALRD3,
COLEC10, ACADS, CLDN7, LYPD6, NEUROG3, ARHGAP23, ADAMTSL3, WASF3, LSM4, ERC2, RPH3AL, SLC35F6, CDSN, KRTAP3-3, MUC5AC, NOP53, SYT6, SPNS1, EIF4A3, PHLPP2, MED17, ATOSA, SPOCD1, OR56A3, GAPDH,
BNC2, DIAPH2, GUCA2B, PM20D1, SPMIP9, KIAA1143, KIF15, AP3B1, BIRC7, OR4E1, SLC26A1, STAG2, EBF1, TRIM17, SNUPN, H2AC25, SLC13A1, COL1A1, SKIC3, RPIA, ARSK, OR2W3, DUSP28, LITAF, ARHGEF19,
SLC44A4, CNTN4, REG1B, PRRX2, ENPP7, RGS8, TMEM270, SPAM1, ARL5C, STRADB, LCN2, CCDC9B, LTA4H, GAL3ST3, KCNA4, TRAK2, XIRP1, HSPB3, AK8, HDAC2, CHST14, MS4A10, CES1, TIMM50, OR56B4,
FPR2, GARS1, NHS, AMBRA1, RRP8, C8G, IL21R, UPK3B, TIFAB, OR5AN1, TRDN, KCNK16, ZNF212, MAOB, ISY1-RAB43, NAA25, ADSS1, SLC25A2, GRM6, BAMBI, EGFR, MDFI, EPHA6, PYCR1, GREP1,
FLOT1, DSTN, MED11, CRACD, CX3CR1, CELA1, CCDC88B, ARMC1, GLDN, SYCE1, HSD17B4, IFNE, HRH4, OR5AR1, VIRMA, RNF17, NGF, PCGF3, OR6B3, RASAL3, PLA2G12A, GJC3, PRIM2, TSPOAP1, SPOCK1,
CDK11A, CRHBP, SYT5, NDUFA2, ATG12, JRK, SCO2, GMPPB, FAM47E-STBD1, TMEM94, IL33, CCDC191, GSN, KCTD18, AP2A2, SH3GL2, PIWIL2, TMEM243, CDC42BPG, FAM156A, CLEC10A, GSC2, AOC1, CES5A, UBAP1,
SUPV3L1, HTR1B, RPGRIP1, CDON, COPG1, PTP4A3, DDX59-AS1, KAT7, SLC22A12, NPHP3, PRPS1L1, DMRTB1, PRDM7, EML2, WDR38, PITPNB, YIPF3, GPR37L1, MT4, DENND5B, RDH11, RAB11FIP3, FEM1C, RGS1, TNFRSF10D,
ZNF326, SMIM24, CHST15, ZNF775, KLHL35, GDF5, ZBP1, ELANE, ARMCX2, HDAC9, COMMD6, DENND4A, BTG2, FBXO24, SMIM7, GHDC, NSMCE1, ARMC6, HEATR4, A4GALT, LRCH4, ARRDC4, OR10AG1, RRM1, UPK2,
LRRC73, COASY, ELOB, AVPR2, CLASRP, SARAF, ZNF367, SEC11A, MOSPD1, JKAMP, MFNG, OR1Q1, BTBD19, NICOL1, IL5, TGFBR2, SH3BGRL, CCM2, SELENOT, UBE2Q2, CHMP7, GGA2, UBE2J2, LMO1, NDUFB11,
IKZF1, SIRT5, FBLN1, TSEN54, LIM2, DEFB129, SLC41A3, PRKRIP1, MS4A6A, DRD5, SPIB, TMEM40, ATP2A1, MAGEB6, DHRS4L2, AQR, TMEM45A, NDUFB3, POLR3D, QTRT1, RPL38, TMEM89, LONRF3, KYNU, IGSF10,
HIPK4, TNNT3, PAGR1, HSPB7, FAAP20, DERA, TMPRSS13, ANKRD23, IP6K3, CADM4, TBX6, NEURL1B, CORIN, TRIQK, PTTG1IP, CUL5, PAQR5, RGS19, ZMAT2, IRF2BPL, MTR, KLHL7, GLB1L, STK16, ZNF395,
CLIP3, PTPDC1, CCR7, TOP1, URGCP, FAM3A, TIRAP, PCDHAC2, TUBG2, MRAP, TECTB, IKBKG, RNASE3, NTRK2, ADORA2B, CCDC33, SBNO2, ATG4C, CD27, OR2AJ1, SMIM1, SERPINE2, CSTB, TMEM156, KCP,
IFI35, MED20, CRYBA2, BYSL, HLA-DRA, LPCAT1, MEP1B, IL12A, SLC25A22, ITIH2, SLC11A1, PCDH15, RXRA, OR5M3, RGS10, KIF20B, UBAC1, LTBP3, PPP1R21, RAB31, SFRP4, DZIP3, CIP2A, RHOH, PAF1,
CASP8AP2, PFN3, LENG8, ATP6AP2, CAPZA1, SH3BP4, RBMS3, KIAA2013, RWDD3, MACROH2A1, RBM15, PRTG, OR52R1, GABARAP, NUDT18, PDE3B, LRRC55, GLIPR2, TMEM176A, SLC22A5, GNAI2, MORN4, ACKR2, KRT23, FSTL5,
LTB, CYP26B1, SMIM10L2B, LOX, KLHDC7A, UGT1A3, PALM3, SAC3D1, ARID3C, CTRL, ALDH3B2, PCARE, USP7, SMIM18, TIMM9, SECISBP2, GPR142, RHOA, SUPT6H, STAC3, FMNL3, MIXL1, TCTA, DEFB135, CDS2,
KRT27, SIM1, GPR171, ERAL1, WDR18, LEFTY1, MYO18A, MON1A, RASD1, FRMD6, VPS51, MCEE, RAB29, ANXA5, LEMD3, PROZ, FAM81A, LTO1, FBXO8, CEP44, NUTM1, ANXA4, ZIC3, SNX4, GP1BB,
CDC42BPB, EIF3L, PPFIA4, INPP5F, IL18, CFAP70, DOK3, AADACL4, CRISP3, GABBR1, ACOT9, CLEC6A, KISS1, DDX39A, ALAD, DNAH6, NVL, UNC45B, EPX, UBL4A, NINJ2, TPPP, ORMDL3, CZIB, ARFGAP3,
PINK1, TPSB2, SLC25A21, NADK2, SYVN1, KANTR, NPPB, FCGR2C, CDK20, CPNE7, FIZ1, MRTO4, TEX11, MROH1, GUCY1A2, NECTIN1, COLEC11, EFEMP2, HEATR5B, UBR4, GPATCH11, MIPEP, KCNH4, EMC1, BCL3,
ZNF524, TUBB2B, KLHDC4, MAP4K5, ADCK5, VPS26A, ABLIM3, REG1A, ENTR1, DRC3, C1QTNF5, PMP22, VDAC2, CCDC74A, GABRB2, PMPCA, PKN2, MUC1, SLFN12L, SLC46A2, SLITRK2, CD300C, PRADC1, CLNS1A, CCDC90B,
ORAI3, AHCY, RPRD2, KRT28, LARP7, IFT57, DMWD, RNF225, MYBL2, AP1M1, SYCE3, MGA, DYNLT2, ERMARD, SLC25A38, PROP1, ZFTRAF1, PHOX2A, KPNA4, NUP50, GPR33, RABEP1, SCN4A, GASK1B, PCNX4,
AHSP, SOX15, EIF3B, YIPF2, LIN52, TIMM29, IL9, ARPC1B, PLAGL2, PRRG4, BCAS1, HERPUD2, LRRC30, CHMP1A, MTTP, HSD3B1, POFUT1, ALDH1A1, RPP25, OR52B4, TGFBR1, DUSP15, TNPO3, FAM131C, TRIP13,
FOLR2, RNF122, DHRS7, PAIP2, TBX4, SHISAL2B, ATP5PB, KHDRBS3, PLPBP, LOC390937, CARMIL2, CT45A10, RBMXL1, MYH11, RCAN2, HEBP2, BRD9, VPS13C, EFHD2, LCLAT1, CD34, MBNL2, NRIP3, GTF3C2, SLC8B1,
PDZK1IP1, LAIR1, GCNT4, SREBF1, HSPA12B, BFAR, FAT2, TDP2, FANCA, GRAMD1B, CHMP5, ZBTB7A, PEMT, KCNA3, TTLL8, BAG1, MRPL40, YIPF5, HIRA, VPS54, USP49, DSPP, TFF3, MESP1, AUP1,
DDX18, CA4, RET, TATDN2, PLOD2, CAPN15, RASGRF2, NOA1, INO80E, RSRP1, LIPT1, NKAIN1, FABP6, DRC11L, BCDIN3D, PPP3CA, NANOG, SLC16A3, GRWD1, OR10G3, PTF1A, GRIN3B, TLR9, LGALS3, CPNE1,
LIPH, TRAPPC3, FRRS1, DYNC1LI1, MRPL39, LY6G6F, SLC6A2, SMAD1, SEMA4F, NODAL, LRFN3, RAB11A, ATPAF2, CD1D, RPS21, NLRP9, TNFAIP6, INTS1, OCEL1, ALK, TBC1D10B, ATP6V0D1, PTBP1, LRWD1, ALKBH4,
TPGS1, PTCD1, OR2AT4, RAB9A, R3HDM4, IFIT1B, DHX34, TICAM1, HENMT1, TGFBR3L, OR4S2, CCN4, CIBAR2, TTLL7, XBP1, SND1, TP53INP2, AKIRIN1, CXXC5, PINLYP, GRAMD2A, PPA1, PANK2, STAT5A, ZNF579,
SLC6A6, ZNF800, ITGA7, CCDC185, LANCL3, JAGN1, LINGO2, KLHL1, ATP6V1A, TEX101, PTPRA, HJURP, ATXN7L3B, FRAT1, TRPM8, MRPS27, TUBB4B, RBM48, SENP2, KDM4A, PMAIP1, CSTF1, TBK1, TIPARP, ZNF22,
POMP, PRELID1, NEMF, NECAB2, GBP4, TMEM191B, ZNF8, SPATA31G1, SHROOM1, PRPF40B, ZNF768, CDADC1, PRRT1, REXO2, DDX28, HRH3, CTNNAL1, RPS27L, NKX2-3, CBFB, SLC7A10, CCNG1, RANBP2, KCNA6, TRIM62,
FOXO1, GLTP, DNMT3B, EXO5, CLCN6, TMEM95, ADCY8, CD9, PDZD2, AP1G2, CEP95, TMEM222, DDX5, BARX1, PRX, CLCA4, ATE1, APP, NOG, UBAC2, RIOX2

Link: https://ncbi.nlm.nih.gov/gene/17128
